Organism: Homo sapiens
Source: ChEA3 tissue library, muscle
Content: genes co-expressed with the factor in samples of this tissue

Co-expressed genes (300):
TRIM50, MAP6D1, ANKRD65, TMIE, HSPA12B, TM6SF1, TCF15, ESAM, REM1, GRAP, SH2D3C, COQ6, ASB12, RASIP1, PTGES3L, MRPS28, ENDOG, PLAAT1, C20orf202, MACROD1, SYPL2, NUDT8, HIGD1B, RPP25L, QDPR,
TNNC2, MFNG, TMEM143, AKAP7, ST3GAL3, FZD9, LMO1, PHYH, COQ3, FOXO4, ADAMTS7P1, MYL11, LSMEM1, DUSP13B, COX4I2, KANK3, SMDT1, CLYBL, NIPSNAP3B, PRKACA, COQ9, NDUFS3, SOX18, ALKBH7, DMTN,
DHRS7C, MYL1, CACNG1, MRPS24, DBNDD2, MRPL16, FITM1, IMPA2, DEXI, HADH, ORAI1, RP11-178C3.1, COBL, CCDC28B, HJV, ENO3, SLN, KLHDC3, CKM, AGTR1, LRRC20, GOT2, CALCR, CLEC14A, ANKRD46,
SLC25A11, FUNDC2, CACNG6, LTAP1, GPIHBP1, FXYD1, UQCRFS1, GAMT, FBP2, HSPB2-C11orf52, TNNI2, STK25, HOXC9, SCN1B, TNNT3, CAV3, XTBD1, NDUFB10, ENSA, DYNLL2, NEURL2, ACADS, COQ10A, CYC1, S100A1,
PLPP7, GIMAP7, PGAM2, MAF1, ECSIT, HCCS, CMBL, C15orf61, SAMM50, ATPAF1, VGLL2, SMCO1, CDNF, SNRNP25, COX5A, TMEM38A, C19orf38, C11orf71, VDAC3, MPC1, SNAPIN, OSBPL1A, TMEM52, TMEM11, PRADC1,
PPP3CB, FAM47E-STBD1, RILP, CCDC69, C3orf18, ILRUN, TTYH2, STBD1, DHPS, OXA1L, GRSF1, SLC25A30, SHISA4, ESRRA, UBE2B, AIMP2, TUBA8, COX6A2, ANK1, CA4, SDHD, GJA4, FAM220A, POPDC3, GIMAP6,
SIRT3, APOBEC2, C19orf47, PRSS56, LSM10, LBX1, CKMT2, FATE1, SH2B2, NMNAT3, CUTC, RAP2CP1, LIAS, HSD17B8, NIPSNAP2, ACADM, ACHE, UBAC1, PPM1J, MESP1, LMO2, BTBD6, PSEN2, GATM, CBFA2T3,
MRPS18B, SRPK3, RSAD1, FASTK, LRRC14B, BAG1, RTN4IP1, MAMSTR, BCL6B, CHCHD4, SRL, FAM78B, SGCG, STARD10, RMND5B, AMIGO1, SUCLA2, MB, SCN4B, AVPR2, HOXC10, PGP, SLC24A3, ACYP2, CPTP,
TMOD4, BLCAP, ZNF784, LDHD, MYADML2, MRPL34, MTFR1L, GTF3A, HSPB2, ST6GALNAC2, NKAIN1, ARX, CNBD2, CD1C, CTDNEP1, SDHB, UBL4A, PDE6G, HOXD8, LSM14B, DUSP26, TACO1, MDH2, SUCLG1, USF2,
MTLN, PEX5, PERM1, NT5M, ECHS1, EIF4E3, SIRT4, NDUFS7, CDH5, ZNF524, GCDH, NDUFS2, PIP4K2B, MYOZ3, TRIM45, CYYR1, COQ2, ADSS1, DDO, COX7A1, MEOX1, DUSP29, RASD2, TSPAN7, FKBP3,
MRPL2, HDAC11, TCEA3, SEPHS1P6, MYOZ1, RPUSD4, C6orf136, MAOB, MKKS, GIMAP4, TAL2, CHCHD3, ETFRF1, SLC25A4, MRPL38, COA8, SELENOW, DHRS12, UGT3A1, SOX7, YIPF7, EEF1A2, RPIA, CIMIP2B, GTPBP6,
LIN7B, BABAM1, LYSMD2, NDUFAB1, NDUFB11, HYAL1, TOMM40L, NEURL1, NMRK1, RWDD2B, ATP5F1D, MRPL15, RAMP2, TECR, EMC6, ATP5MC1, TAFAZZIN, SRRD, CATSPER3, PCDH12, THAP11, OR7E47P, CACNB1, TMEM273, RGMA

Transcription factor: DMRT2 (doublesex and mab-3 related transcription factor 2)
